# HP_ABNORMAL_CARDIOMYOCYTE_MORPHOLOGY

Organism: Homo sapiens
Source: MSigDB 2026.2.Hs, Human Phenotype Ontology

Abnormal cardiomyocyte morphology. Any structural anomaly of cardiomyocytes, which are terminally differentiated muscle cells in the heart that are interconnected end to end by gap junctions, which allows coordinated contraction of heart tissue. []

Members (18):
ACTC1, ACTN2, ALPK3, CACNA1S, COA5, DOLK, DSP, EMD, GYG1, GYS1, KLHL24, LMOD2, PNPLA2, RPL3L, RYR1, TNNI3, TNNT2, VCL

Exact source: HP:0031331
